microRNA set: Nucleus
Species: Homo sapiens
Database: miEAA, RNALocate precursor

microRNAs (540):
hsa-let-7a-1, hsa-let-7a-2, hsa-let-7a-3, hsa-let-7b, hsa-let-7f-1, hsa-let-7f-2, hsa-mir-1-1, hsa-mir-1-2, hsa-mir-100, hsa-mir-101-1, hsa-mir-101-2, hsa-mir-103a-1, hsa-mir-103a-2, hsa-mir-105-1, hsa-mir-105-2, hsa-mir-106a, hsa-mir-106b, hsa-mir-107, hsa-mir-10a, hsa-mir-10b, hsa-mir-1178, hsa-mir-1179, hsa-mir-1180, hsa-mir-1181, hsa-mir-1204,
hsa-mir-1206, hsa-mir-122, hsa-mir-1224, hsa-mir-1225, hsa-mir-1226, hsa-mir-1229, hsa-mir-1236, hsa-mir-1237, hsa-mir-1238, hsa-mir-1244-1, hsa-mir-1244-2, hsa-mir-1244-3, hsa-mir-1246, hsa-mir-1247, hsa-mir-1248, hsa-mir-1249, hsa-mir-1250, hsa-mir-1251, hsa-mir-1252, hsa-mir-1255a, hsa-mir-1255b-1, hsa-mir-1255b-2, hsa-mir-1256, hsa-mir-1257, hsa-mir-125a,
hsa-mir-125b-1, hsa-mir-125b-2, hsa-mir-126, hsa-mir-1260a, hsa-mir-1260b, hsa-mir-1262, hsa-mir-1266, hsa-mir-1267, hsa-mir-1268a, hsa-mir-127, hsa-mir-1272, hsa-mir-1275, hsa-mir-1276, hsa-mir-1277, hsa-mir-1278, hsa-mir-128-1, hsa-mir-128-2, hsa-mir-1283-1, hsa-mir-1283-2, hsa-mir-1285-1, hsa-mir-1285-2, hsa-mir-1286, hsa-mir-1287, hsa-mir-1288, hsa-mir-1289-1,
hsa-mir-1289-2, hsa-mir-129-1, hsa-mir-129-2, hsa-mir-1291, hsa-mir-1292, hsa-mir-1293, hsa-mir-1294, hsa-mir-1296, hsa-mir-1297, hsa-mir-1301, hsa-mir-1303, hsa-mir-1304, hsa-mir-1306, hsa-mir-1307, hsa-mir-130a, hsa-mir-130b, hsa-mir-132, hsa-mir-133a-1, hsa-mir-133a-2, hsa-mir-133b, hsa-mir-135a-1, hsa-mir-135a-2, hsa-mir-135b, hsa-mir-136, hsa-mir-137,
hsa-mir-138-1, hsa-mir-138-2, hsa-mir-139, hsa-mir-140, hsa-mir-141, hsa-mir-142, hsa-mir-143, hsa-mir-144, hsa-mir-145, hsa-mir-1468, hsa-mir-1469, hsa-mir-146a, hsa-mir-146b, hsa-mir-147a, hsa-mir-147b, hsa-mir-148a, hsa-mir-148b, hsa-mir-149, hsa-mir-151a, hsa-mir-152, hsa-mir-153-1, hsa-mir-153-2, hsa-mir-1537, hsa-mir-1538, hsa-mir-155,
hsa-mir-15a, hsa-mir-15b, hsa-mir-16-1, hsa-mir-16-2, hsa-mir-17, hsa-mir-181a-1, hsa-mir-181a-2, hsa-mir-181b-1, hsa-mir-181b-2, hsa-mir-181c, hsa-mir-181d, hsa-mir-182, hsa-mir-1825, hsa-mir-1827, hsa-mir-183, hsa-mir-184, hsa-mir-185, hsa-mir-186, hsa-mir-187, hsa-mir-188, hsa-mir-18a, hsa-mir-18b, hsa-mir-1908, hsa-mir-1909, hsa-mir-190a,
hsa-mir-190b, hsa-mir-191, hsa-mir-1910, hsa-mir-1911, hsa-mir-1914, hsa-mir-1915, hsa-mir-192, hsa-mir-193a, hsa-mir-193b, hsa-mir-194-1, hsa-mir-194-2, hsa-mir-195, hsa-mir-196a-1, hsa-mir-196a-2, hsa-mir-196b, hsa-mir-197, hsa-mir-1973, hsa-mir-1976, hsa-mir-199a-1, hsa-mir-199a-2, hsa-mir-199b, hsa-mir-19a, hsa-mir-19b-1, hsa-mir-19b-2, hsa-mir-200a,
hsa-mir-200b, hsa-mir-200c, hsa-mir-203a, hsa-mir-204, hsa-mir-205, hsa-mir-20a, hsa-mir-20b, hsa-mir-21, hsa-mir-210, hsa-mir-2110, hsa-mir-2116, hsa-mir-212, hsa-mir-215, hsa-mir-216a, hsa-mir-216b, hsa-mir-217, hsa-mir-218-1, hsa-mir-218-2, hsa-mir-22, hsa-mir-221, hsa-mir-222, hsa-mir-223, hsa-mir-224, hsa-mir-2276, hsa-mir-2277,
hsa-mir-2278, hsa-mir-2355, hsa-mir-23a, hsa-mir-23b, hsa-mir-24-1, hsa-mir-24-2, hsa-mir-25, hsa-mir-26a-1, hsa-mir-26a-2, hsa-mir-26b, hsa-mir-27a, hsa-mir-27b, hsa-mir-28, hsa-mir-296, hsa-mir-298, hsa-mir-29a, hsa-mir-29b-1, hsa-mir-29b-2, hsa-mir-29c, hsa-mir-301a, hsa-mir-301b, hsa-mir-302a, hsa-mir-3065, hsa-mir-3074, hsa-mir-30a,
hsa-mir-30b, hsa-mir-30c-1, hsa-mir-30c-2, hsa-mir-30d, hsa-mir-30e, hsa-mir-31, hsa-mir-3115, hsa-mir-3117, hsa-mir-3120, hsa-mir-3121, hsa-mir-3122, hsa-mir-3124, hsa-mir-3126, hsa-mir-3127, hsa-mir-3128, hsa-mir-3130-1, hsa-mir-3130-2, hsa-mir-3131, hsa-mir-3134, hsa-mir-3136, hsa-mir-3137, hsa-mir-3138, hsa-mir-3139, hsa-mir-3140, hsa-mir-3143,
hsa-mir-3144, hsa-mir-3145, hsa-mir-3146, hsa-mir-3149, hsa-mir-3150a, hsa-mir-3155a, hsa-mir-3157, hsa-mir-3158-1, hsa-mir-3158-2, hsa-mir-3159, hsa-mir-3161, hsa-mir-3162, hsa-mir-3163, hsa-mir-3164, hsa-mir-3170, hsa-mir-3173, hsa-mir-3174, hsa-mir-3175, hsa-mir-3176, hsa-mir-3177, hsa-mir-3178, hsa-mir-3180-1, hsa-mir-3180-2, hsa-mir-3181, hsa-mir-3182,
hsa-mir-3183, hsa-mir-3187, hsa-mir-3188, hsa-mir-3189, hsa-mir-3190, hsa-mir-3191, hsa-mir-3192, hsa-mir-3193, hsa-mir-3195, hsa-mir-3197, hsa-mir-3198-1, hsa-mir-3199-1, hsa-mir-3199-2, hsa-mir-32, hsa-mir-3200, hsa-mir-320a, hsa-mir-320b-1, hsa-mir-320b-2, hsa-mir-320c-1, hsa-mir-320c-2, hsa-mir-320d-1, hsa-mir-320d-2, hsa-mir-320e, hsa-mir-324, hsa-mir-326,
hsa-mir-328, hsa-mir-330, hsa-mir-331, hsa-mir-335, hsa-mir-338, hsa-mir-339, hsa-mir-33a, hsa-mir-33b, hsa-mir-340, hsa-mir-342, hsa-mir-345, hsa-mir-346, hsa-mir-34a, hsa-mir-34c, hsa-mir-361, hsa-mir-362, hsa-mir-363, hsa-mir-365a, hsa-mir-365b, hsa-mir-369, hsa-mir-371a, hsa-mir-372, hsa-mir-373, hsa-mir-374a, hsa-mir-374b,
hsa-mir-375, hsa-mir-378a, hsa-mir-378b, hsa-mir-378c, hsa-mir-379, hsa-mir-382, hsa-mir-383, hsa-mir-409, hsa-mir-411, hsa-mir-412, hsa-mir-421, hsa-mir-422a, hsa-mir-423, hsa-mir-424, hsa-mir-425, hsa-mir-4284, hsa-mir-4286, hsa-mir-4289, hsa-mir-429, hsa-mir-4306, hsa-mir-4326, hsa-mir-448, hsa-mir-449a, hsa-mir-449b, hsa-mir-449c,
hsa-mir-450a-1, hsa-mir-450a-2, hsa-mir-450b, hsa-mir-451a, hsa-mir-452, hsa-mir-454, hsa-mir-455, hsa-mir-466, hsa-mir-484, hsa-mir-486-1, hsa-mir-491, hsa-mir-492, hsa-mir-493, hsa-mir-495, hsa-mir-496, hsa-mir-497, hsa-mir-499a, hsa-mir-500a, hsa-mir-500b, hsa-mir-501, hsa-mir-502, hsa-mir-503, hsa-mir-504, hsa-mir-505, hsa-mir-506,
hsa-mir-508, hsa-mir-509-1, hsa-mir-509-2, hsa-mir-509-3, hsa-mir-514a-1, hsa-mir-514a-2, hsa-mir-514a-3, hsa-mir-516a-1, hsa-mir-516a-2, hsa-mir-516b-1, hsa-mir-516b-2, hsa-mir-517a, hsa-mir-517b, hsa-mir-517c, hsa-mir-518b, hsa-mir-518c, hsa-mir-518d, hsa-mir-518e, hsa-mir-518f, hsa-mir-519a-1, hsa-mir-519a-2, hsa-mir-519b, hsa-mir-519c, hsa-mir-519e, hsa-mir-520b,
hsa-mir-520c, hsa-mir-520f, hsa-mir-520g, hsa-mir-521-1, hsa-mir-521-2, hsa-mir-522, hsa-mir-523, hsa-mir-526a-1, hsa-mir-526a-2, hsa-mir-527, hsa-mir-532, hsa-mir-542, hsa-mir-543, hsa-mir-545, hsa-mir-548a-1, hsa-mir-548a-2, hsa-mir-548a-3, hsa-mir-548c, hsa-mir-548d-1, hsa-mir-548d-2, hsa-mir-548e, hsa-mir-548f-1, hsa-mir-548f-4, hsa-mir-548h-1, hsa-mir-548h-2,
hsa-mir-548h-3, hsa-mir-548h-4, hsa-mir-548j, hsa-mir-548k, hsa-mir-548l, hsa-mir-548n, hsa-mir-548o, hsa-mir-548q, hsa-mir-548s, hsa-mir-548t, hsa-mir-548u, hsa-mir-549a, hsa-mir-551a, hsa-mir-551b, hsa-mir-555, hsa-mir-556, hsa-mir-559, hsa-mir-561, hsa-mir-564, hsa-mir-570, hsa-mir-572, hsa-mir-573, hsa-mir-574, hsa-mir-576, hsa-mir-577,
hsa-mir-578, hsa-mir-579, hsa-mir-580, hsa-mir-582, hsa-mir-583, hsa-mir-584, hsa-mir-588, hsa-mir-589, hsa-mir-590, hsa-mir-592, hsa-mir-597, hsa-mir-598, hsa-mir-607, hsa-mir-610, hsa-mir-611, hsa-mir-612, hsa-mir-615, hsa-mir-616, hsa-mir-619, hsa-mir-624, hsa-mir-625, hsa-mir-627, hsa-mir-628, hsa-mir-629, hsa-mir-632,
hsa-mir-636, hsa-mir-638, hsa-mir-639, hsa-mir-640, hsa-mir-641, hsa-mir-642a, hsa-mir-643, hsa-mir-650, hsa-mir-651, hsa-mir-652, hsa-mir-653, hsa-mir-657, hsa-mir-658, hsa-mir-659, hsa-mir-660, hsa-mir-662, hsa-mir-663a, hsa-mir-664a, hsa-mir-671, hsa-mir-675, hsa-mir-7-1, hsa-mir-7-2, hsa-mir-7-3, hsa-mir-744, hsa-mir-760,
hsa-mir-761, hsa-mir-765, hsa-mir-766, hsa-mir-767, hsa-mir-769, hsa-mir-873, hsa-mir-874, hsa-mir-876, hsa-mir-877, hsa-mir-887, hsa-mir-888, hsa-mir-890, hsa-mir-891a, hsa-mir-891b, hsa-mir-892a, hsa-mir-892b, hsa-mir-9-1, hsa-mir-9-2, hsa-mir-9-3, hsa-mir-92a-1, hsa-mir-92a-2, hsa-mir-92b, hsa-mir-93, hsa-mir-933, hsa-mir-935,
hsa-mir-937, hsa-mir-939, hsa-mir-940, hsa-mir-941-1, hsa-mir-941-2, hsa-mir-941-3, hsa-mir-941-4, hsa-mir-942, hsa-mir-943, hsa-mir-944, hsa-mir-95, hsa-mir-96, hsa-mir-98, hsa-mir-99a, hsa-mir-99b
